microRNA set: Highly expressed in Fibroblast dermal derived
Species: Mus musculus
Database: miEAA, Cellular miRNAome Highly expressed mature

microRNAs (14):
- mmu-miR-26a-5p
- mmu-miR-199a-3p
- mmu-miR-99b-5p
- mmu-miR-92a-3p
- mmu-miR-29a-3p
- mmu-miR-22-3p
- mmu-miR-21a-5p
- mmu-miR-127-3p
- mmu-miR-27a-3p
- mmu-miR-125a-5p
- mmu-miR-31-5p
- mmu-miR-10a-5p
- mmu-miR-143-3p
- mmu-miR-125b-5p
